# SJ000029259

Organism: Homo sapiens
Source: DGIdb

Targets (4):
- EHMT2 (euchromatic histone lysine methyltransferase 2): DTC
- PLK1 (polo like kinase 1): DTC
- RAD52 (RAD52 DNA repair protein): DTC
- RAD54L (RAD54 like): DTC
